# Adult Subependymoma

Organism: Homo sapiens
Source: Harmonizome dataset DisGeNET Gene-Disease Associations
Set type: disease
Association: gene-disease associations curated from genetic association studies
Measurement: genetic association by data aggregation from genome-wide association and other genetic association studies

Genes (7):
DCX, HIF1A, NEFL, NHS, PAX6, PDGFRA, TRPS1

Link: https://www.disgenet.org/browser/0/1/0/C0281328
